Organism: Homo sapiens
Source: Orphanet rare diseases and associated genes

Associated genes (1):
- IBA57 (iron-sulfur cluster assembly factor IBA57): disease-causing germline mutation(s), PMID:25609768

Disease: Autosomal recessive spastic paraplegia type 74
Autosomal recessive spastic paraplegia type 74 is a rare, genetic, spastic paraplegia-optic atrophy-neuropathy-related (SPOAN-like) disorder characterized by childhood onset of mild to moderate spastic paraparesis which manifests with gait impairment that very slowly progresses into late adulthood, hyperactive patellar reflex and bilateral extensor plantar response, in association with optic atrophy and typical symptoms of peripheral neuropathy, including reduced or absent ankle reflexes, lower limb atrophy and distal sensory impairment. Reduced visual acuity and pes cavus are frequently reported.
Identifier: ORPHA:468661
Parent terms: is a Spastic paraplegia-optic atrophy-neuropathy and spastic paraplegia-optic atrophy-neuropathy-related disorder
